# regulation of myeloid leukocyte differentiation

Organism: Mus musculus
Source: Gene Ontology annotations
Aspect: biological process
Evidence codes: IMP mutant phenotype

Any process that modulates the frequency, rate, or extent of myeloid leukocyte differentiation.

Genes annotated directly (1):
- Ndfip1 (Nedd4 family interacting protein 1): acts upstream of or within, IMP (occurs in bone marrow) PMID:17137798

Further genes annotated to more specific terms (147):
Acin1, Adam8, Adipoq, Apc, Apcs, Asxl2, C1qc, Ca2, Calca, Cartpt, Casp8, Ccl3, Ccl5, Ccl9, Ccr1, Ccr1l1, Cd101, Cd4, Cd74, Cdk6, Ceacam1, Cebpb, Cldn18, Clec2d, Clec2g,
Clec2i, Coro1c, Creb1, Csf1, Csf1r, Ctnnb1, Ctnnbip1, Cul4a, Dcstamp, Dlk1, Eeig1, Erfe, Esrra, Evi2b, Fadd, Fbn1, Fbxw7, Fes, Fgfr3, Fos, Foxp1, Fshb, Fshr, Fstl3, Gata2,
Gfi1b, Gnas, Gpr137, Gpr137b, Gpr55, Gpr68, Gsk3b, Hax1, Hcls1, Hoxa7, Hsf1, Id2, Ifnb1, Ifng, Ikzf1, Il12b, Il17a, Il20, Il23a, Il3, Il34, Il4, Il5, Inpp4b, Inpp5d,
Itgam, Jun, Kitl, Klf10, Lef1, Lif, Lrrc17, Ltf, Lyn, Mafb, Mir223, Mitf, Mtor, Myc, Nedd9, Nf1, Ninj1, Nme1, Notch2, Ocstamp, Pias3, Pik3r1, Pilrb1, Pla2g3, Pou4f1,
Pou4f2, Ppargc1b, Ppp3ca, Prdm16, Prkca, Prxl2a, Ptpn2, Qki, Rab44, Rara, Rassf2, Rb1, Rbp1, Ripk1, Ror2, Rptor, Runx1, Sfrp1, Slc9b2, Stac2, Stat5a, Tal1, Taok3, Tcta, Tesc,
Tfe3, Tgfb1, Thoc5, Tjp2, Tm4sf19, Tmem178, Tmem64, Tnf, Tnfaip6, Tnfrsf11a, Tnfrsf11b, Tnfsf11, Tob2, Traf6, Trem2, Trib1, Tyrobp, Ubash3b, Zbtb46, Zbtb7a, Zfp36l1, Zfpm1

Identifier: GO:0002761
Parent terms: is a regulation of myeloid cell differentiation; is a regulation of leukocyte differentiation
Regulates: regulates myeloid leukocyte differentiation
Child terms with annotated genes: negative regulation of myeloid leukocyte differentiation (59); positive regulation of myeloid leukocyte differentiation (79); regulation of granulocyte differentiation (20); regulation of macrophage differentiation (23); regulation of monocyte differentiation (18); regulation of osteoclast differentiation (90); regulation of mast cell differentiation (5)
